Gene list: negative regulation of mitotic cell cycle
Species: Homo sapiens
Database: Harmonizome dataset GO Biological Process Annotations 2015
Description: Any process that stops, prevents or reduces the rate or extent of progression through the mitotic cell cycle. (Gene Ontology, GO_0045930)
Link: http://amigo.geneontology.org/amigo/term/GO:0045930
Set type: biological process

Genes (215):
CDC26, NBN, PSMD10, MAD2L2, CTDSP1, RPA2, TRIM35, PSME4, C10orf90, PSME3, PKD2, MAD2L1BP, PSMF1, BTG3, FOXO4, CDC16, BTG4, MDC1, TEX14, TTK, BRD7, MBD4, ZWINT, UBB, HRAS,
CDK5RAP3, PSMD3, PSMD12, RGCC, BRINP1, PSMD5, TOP2B, PIDD1, PSMD11, BUB1B, NEK11, TRRAP, MDM2, BUB1, PSMD1, CRADD, RPS27L, PSMA5, PSMB3, NME6, FOXC1, MUC1, PRKDC, FZD3, ZNF207,
DLG1, PSMD6, FOXN3, PTPN3, MYO16, RB1, PSMB6, RAD17, FBXO7, EGFR, HUS1B, PSMB4, PLK2, BUB3, NKX3-1, UBE2D1, CCNG1, UBC, UBA52, CDC23, PSMA6, BCL2, PSMB10, PSMA1, PSMG2,
CDKN2B, PRCC, PSMB2, CHFR, ZW10, ATF2, MSH2, CSNK2A2, ANAPC2, CHEK2, APC, PSMD2, WNT9A, CASP2, PSMB7, CCNA2, PTEN, ANAPC1, BRINP3, MAD2L1, NABP1, SYF2, PSMA3, PSMA8, TIPIN,
KLHL22, PSMD8, PSMC4, TICRR, CDC27, KNTC1, GTSE1, CLSPN, ZNF830, ANAPC10, TOM1L2, PSME2, RAD9A, TP73, TPR, CDKN1B, FBXO31, XPC, CTNNB1, PSMD14, PSMC6, PSMB1, BMP7, UBE2C, TP53,
NACC2, INTS3, SMAD3, ZNF655, UBE2E1, PSMD7, PRMT2, USP17L2, ANAPC11, TGFB1, TRIAP1, CSNK2A1, FGFR2, HMGA2, CTDSP2, HUS1, CENPF, ANAPC5, E2F7, MRE11, KANK2, PSMB5, ATM, PSMD13, HASPIN,
CHEK1, RFWD3, OVOL1, ABL1, PSMC3, ANAPC4, PSMC1, RPS27A, COP1, CDK1, GML, PSMB9, TOM1L1, PLK1, SOX4, PSMA4, CCND1, TIMP2, BCL2L1, PSMA7, FHL1, USP47, CDC73, SETMAR, IER3,
SCRIB, SMC1A, GAS1, BRINP2, FGFR3, MAD1L1, PSMC2, PSMB11, TOP2A, CDK2, RPS6, CTDSPL, JADE1, NABP2, TP63, ANAPC7, TAOK3, PSMD9, PSMB8, EZH2, PSMC5, PSMD4, NAE1, DACT1, MTBP,
BMP4, CDKN1A, PLK3, PSMA2, BLM, CDC20, NLE1, PSME1, SLFN11, SMARCA4, PML, STIL, AURKAIP1, ZWILCH, GIGYF2
